Gene list: TDO2
Species: Homo sapiens
Database: Harmonizome dataset Pathway Commons Protein-Protein Interactions
Description: tryptophan 2,3-dioxygenase. This gene encodes a heme enzyme that plays a critical role in tryptophan metabolism by catalyzing the first and rate-limiting step of the kynurenine pathway. Increased activity of the encoded protein and subsequent kynurenine production may also play a role in cancer through the suppression of antitumor immune responses, and single nucleotide polymorphisms in this gene may be associated with autism. [provided by RefSeq, Feb 2012] (NCBI Entrez Gene Database, 6999)
Link: http://www.ncbi.nlm.nih.gov/gene/6999
Set type: interacting protein
Association: protein-protein associations from low-throughput or high-throughput protein-protein interaction data
Measurement: association by data aggregation

Genes (9):
- EIF4E (eukaryotic translation initiation factor 4E)
- KDM1A (lysine demethylase 1A)
- SDCBP (syndecan binding protein)
- ASMTL (acetylserotonin O-methyltransferase like)
- NMNAT1 (nicotinamide nucleotide adenylyltransferase 1)
- MEOX2 (mesenchyme homeobox 2)
- REL (REL proto-oncogene, NF-kB subunit)
- E2F1 (E2F transcription factor 1)
- PRMT6 (protein arginine methyltransferase 6)
